# cataract 14 multiple types

Organism: Mus musculus
Source: Alliance of Genome Resources disease annotations
Evidence codes: IEA electronic annotation; TAS traceable author statement

A cataract that has material basis in heterozygous mutation in the gene encoding gap junction protein alpha-3 (GJA3) on chromosome 13q12.

Associated genes (1):
- Gja3 (gap junction protein, alpha 3): implicated, TAS (Gja3<tm1.1Vmb>) PMID:25103261 | implicated via orthology, IEA based on GJA3 (Hsa)

Identifier: DOID:0110253
Synonyms: CAE3; CTRCT14; GJA3-RELATED DISORDER
Parent terms: is a autosomal dominant disease; is a cataract
